Organism: Homo sapiens
Source: miEAA, NPInter mature

microRNAs (26):
hsa-miR-3681-3p, hsa-miR-29c-3p, hsa-miR-16-1-3p, hsa-miR-30b-3p, hsa-miR-30a-3p, hsa-miR-452-3p, hsa-miR-493-5p, hsa-miR-424-5p, hsa-miR-30e-3p, hsa-miR-29b-2-5p, hsa-miR-216a-3p, hsa-miR-892c-3p, hsa-miR-29a-3p, hsa-miR-30d-3p, hsa-miR-128-3p, hsa-miR-4676-3p, hsa-miR-195-3p, hsa-miR-497-3p, hsa-miR-15b-5p, hsa-miR-135b-3p, hsa-miR-135a-5p, hsa-miR-375-3p, hsa-miR-4458, hsa-miR-30c-1-3p, hsa-miR-503-3p,
hsa-miR-138-2-3p

microRNA set: AGO3
